# ME1 (malic enzyme 1) (part 3 of 5)

Organism: Homo sapiens
Source: GTRD 20.06
Method: at least one ChIP-seq meta-cluster of the factor in the promoter, -1000 to +100 bp from the transcription start site

Bound genes, continued:
SNRPE, MEF2D, ALDH3A2, ENSG00000254610, ZFX, CABP1, PIK3R5, ZNF503-AS2, CFAP276, TCHP, ECT2, LINC00870, DUSP9, ROS1, STARD10, ATP5MG, ANAPC16, ENSG00000163602, IFTAP, RPL19P3, ENSG00000233806, CEBPD, ABHD14B, FAM174B, IMMP2L,
FBXW4, ENSG00000151067, RBM43, FARSA, GAS6, SLC35E4, TDRD10, NPTX2, EBLN3P, SRSF1, PRICKLE4, LTA4H, ENSG00000260156, AC117462.1, AQP7, LOC124900322, RABGAP1L-AS1, PAIP1, LINC01572, STK35, PHC3, FKBP2, HYCC1, AL359636.2, AP002893.1,
AC009118.2, TPCN2, CLDN7, PSMC1, KAT2B, TRIM21, HMGB1P50, PSEN1, ANO1, AC009464.1, WNT10A, LINC02920, GOT2, MIR576, TMEM140, Z92544.2, POPDC3, COL19A1, RNU6-650P, ANGEL2, TMEM14B, ENSG00000237719, RPS20P33, PRRC2C, NDUFAF6,
GRHL2, CSH2, CCDC97, SAT1, RAD9A, BIN3, ENSG00000272259, ENSG00000227813, COBLL1, MLX, C14orf132, RN7SL181P, TENT5C, SNORD88C, HVCN1, LOC100419977, PFDN1, CRPP1, LOC101929698, SEC61G, CHRNA7, NADSYN1, CLU, RNU6-497P, PLXNA2,
SND1, SWAP70, RN7SL228P, RNU6-694P, SRP68, WFDC10B, LPCAT2BP, ATP2C2, ENSG00000233526, MTFR1, LOC124900407, AL442071.1, RNU6-681P, WDR24, NDUFB2-AS1, CYLD-AS1, LSM2, RAPGEF5, GSE1, ZNF17, RPS24P12, ADH7, ENSG00000273018, RNU7-28P, ENSG00000270587,
RNU6-937P, MAEL, LDHD, AGFG2, BBLN, DTYMK, ENSG00000279223, C1orf54, CCNH, ENSG00000235967, ZC3HAV1L, ZNF32, EIF4G1, GUK1, FLVCR2-AS1, WNT2B, EGLN2, AC096588.1, AP006621.4, ABCC4, PPP2R3C, FARS2-AS1, SIRT7, LINC02321, MLST8,
LZTS1, SCTR-AS1, ENSG00000236164, MIR22HG, ENSG00000223813, UBA2, BDP1, RALGAPB, RPS6, PIH1D1, NAAA, WDR38, LOC285804, PSME3IP1, NKX2-1, TRMT2B, MIRLET7IHG, NUP42, ENSG00000251435, KRT40, ZNF484, TMED8, TIMM44, SYTL5, DEAF1,
ENSG00000249467, CRTAM, WBP2, AP000777.2, ANXA7, RAB3A, AC116036.2, ANAPC7, RNA5SP460, GFM1, POP4, RPL36A-HNRNPH2, MT-TM, AC005332.1, SCIRT, COMMD4, NME9, NUDT6, ZNF615, CD82, INO80, ENSG00000235645, S100A2, NSD3, KDM2A,
MIR4530, LOC124906339, TMEM139, FGL2, RN7SL774P, PDE4D, RNU6-899P, CAB39, ENSG00000255790, ENSG00000250629, PRDM15, RNA5SP277, PFDN6, WDR64, LOC105377043, DPY30, MIR2113HG, ARHGEF37, CDH9, MIR6514, TSC22D2, KRABD3, ZNF324B, CLDN14, USP39,
FPR3, GSTM3, MINDY3, DSCAML1, LINC00533, C1QTNF1-AS1, RNVU1-27, REM2, SELENOT, RPS4XP14, BACE1, AL158801.3, GPHN, SOD2, RNF38, PLOD1, ARL14EPP1, OLFM1, ENSG00000266527, GLI1, REPS2, MMS19, SCARB1, MYZAP, ETS2,
ENSG00000242634, FOS, STXBP3, MIR8059, REELD1, FGF1, AL049840.4, PLD2, TMEM105, PLOD3, ENSG00000272455, IDE, RHOBTB2-AS1, MMP17, BMPER, DHRS7, NT5DC1, C20orf96, RNU6-490P, SFPQ, DISC1, AL390061.1, KLK2, KDM8, ENSG00000249727,
PIAS1, AP2B1, ENSG00000215440, AC068025.1, ENSG00000229282, AL109945.1, DESI2, PEAR1, LINC02186, AC003988.1, PPP2R1A, IGHV3-75, PRPF18, ENSG00000197912, AL033504.1, ANKRD17, AC009127.1, ABCE1P1, PCBP4, ENSG00000256950, AC099508.1, ZBED3-AS1, ZBED5-AS1, ENSG00000235945, WASH2P,
MAP3K8, ENSG00000232743, CRAT, CCDC175, AL160290.1, PRDX4, MICAL2, IRX3, KHDRBS3, DDC, ENSG00000272762, KRTCAP3, TMEM39A, RGMB, FYN, ENSG00000255093, MAPK8, ANKRD12, CIDEB, CAV2-DT, LOX, CTSA, SCIN, SLEAR, ENSG00000280140,
RRP9, TRIM38, RPL36A, DDAH1, ARHGEF28, CCDC3, INF2, LRRC52-AS1, HEATR5A, ENSG00000242507, DLL3, ZNF611, TARBP2, PELI2, RHNO1, AL596442.2, EEF1A1, CLEC3B, ALAS1, FDXACB1, B4GALT4, MIR4708, AZGP1P2, SNX11, XYLB,
ENSG00000270149, KRT18, DPP3, OASL, NAA60, BCKDHA, CD160, SYNRG, PRRT1B, KIAA0319L, SOX4, DNA2, UBA5, CEP104, CPEB4, RNU6-430P, ZNF300, POLR2H, KRT8P19, DNAH3, EEF1B2P2, SEL1L2, TMF1, FAM3C, LINC00910,
SPMIP4, LEF1, SH3BP4, LOC100533852, JMJD7, PPP2R2A, BTBD10, ASB4, RBM28, GRID1-AS2, CRELD1, CD80, RN7SL342P, LINC03041, ENSG00000256353, PBX2, RIPK1, C10orf88, COX6C, ENSG00000258290, IGHVII-60-1, WTAPP1, STRIP1, KANSL1, AL365258.1,
ITGB6, SLAMF9, AC005921.2, AJUBA, YTHDF2, DRC4, RASSF4, POLE2, AL158825.2, SIN3B, ENSG00000259775, ZFYVE9, GORASP2, ENSG00000258565, MIR4422, TBC1D10A, TTC3, AC114812.2, PAK1, NFKB1, ENSG00000267736, ST6GALNAC4, AC004223.4, TESMIN, SEMA3E,
DGCR2, ABCA17P, ENSG00000227383, LOC124900563, KRT5, LARP1, RPL23AP18, TAC4, FRMD4A, WDR48, CENPF, DDX59, GRAMD1C, AC016885.1, ENSG00000223653, NKIRAS1, TMEM78, ENSG00000242849, ZNF782, H2AC21, TYW2, SH3TC2-DT, MIOS, TUBAP10, RNA5SP382,
EFNA3, AC006960.3, LOLI1, RAD17, ENSG00000241411, AC133552.5, ANO3, SHOC1, CIT, ENSG00000236445, TPRN, TXNRD3, RNA5SP160, RNPS1, ENSG00000260590, LINC01348, APOL2, GGA3, EXT1, UXT, TBC1D9B, MUTYH, GFM2, ENSG00000273586, BRWD1P3,
AC008738.1, EIF3A, MIEF2, RBM27-POU4F3, IRF8, RNF151, PODXL2, PPOX, THAP11, GAS1RR, EAF1, C1RL, BRICD5, TIRAP, ENPP2, CNTNAP2, LINC02357, ENSG00000280082, MID1, ENSG00000141858, QSOX2, DELEC1, BCRP2, SARM1, RFPL4AP4,
DDX51, PYROXD1, RBM4, GAREM1, FOXN3, TNFSF13, HS3ST4, CALD1, ZNF786, AC022509.3, RNF207, FREY1, DTNBP1, UHMK1, AC099524.1, BDH2, AP003717.1, RAB27B, RPL15, PIK3C2A, GLI4, ATL1, ARHGAP27, IMPDH1, LINC00574,
PAM16, TGIF1, TNFSF9, RTP2, ENSG00000273046, CNIH3, PNPLA2, NOX4, ENSG00000255819, TBC1D2, MGST2, RBSN, LINC00578, ARLN, ENSG00000275681, CNOT8, CENPO, RASIP1, DYNC2H1, ENSG00000253520, H2BC20P, RNU1-38P, LOC105374041, LINC00635, ENSG00000227363,
CFAP54, ENSG00000255786, ACVR1, ZNF213, RRS1, TAF1D, ANKRD24, ENDOU, GCC1, KIAA0930, ENSG00000279719, DDX55, ARHGAP10, PDE7A, ENSG00000277916, RIMKLB, PRUNE2, HABP4, EDNRA, RN7SL551P, FMO4, PKHD1L1, ENSG00000260317, SMARCC1, AC064801.1,
LINC01108, DMXL1, ALPL, LOC100130612, MRM3, SLC35B4, PPIH, ENSG00000254699, ADCY1, SPATA4, RNU1-44P, ENSG00000283515, LINC01695, ADH1B, EHMT2, MANCR, SNORD65, CMPK2, AL390066.1, TCIRG1, AC092535.4, WIPF1, APELA, AC006238.1, ENSG00000283402,
IQCK, AC132872.3, ENSG00000180189, PLEC, PSEN2, NOSTRIN, ACTR1A, AC243972.1, AC090617.3, GATB, MAP2K3, ENSG00000279040, ENSG00000236053, TADA2B, HACD2, MARK2, TILRLS, ENSG00000214106, P4HA2, STRA6, H2BC5, H3C4, VEGFA, NFKBIZ, AC115622.1,
HNRNPM, CEP85L, ABHD12, PPP1R14B, CUBN, UFL1, PKNOX1, ENSG00000253086, MSX1, CLIP1, AC005280.1, AC022778.1, Z93930.2, HOXB8, ESRRG, CLTC, MS4A3, PRKACA, PHOSPHO2, PFKL, RNF31, BCCIP, AC106028.5, ENSG00000233975, ZNF202,
AC005614.1, UBAC1, RPL7AP26, SF3B3, RNA5SP223, ENSG00000249262, MAGI1-IT1, AL731555.1, MRPL37, ENSG00000227790, MSH3, AC005381.1, RFTN1, CA11, LDB1, TEDC2-AS1, ZBTB25, KMO, ZNF821, RAB6C-AS1, DIO1, ZNF222, TGFB3, MCM2, KAT5,
FBXL8, ENSG00000215284, TCEAL1, RNU6-406P, CAMTA2, SERPINB1, CCDC180, PDE6A, TST, TRAPPC5, TTC12-DT, KANSL3, FAM131A, ENSG00000279824, RAB36, FYRD1, AC100872.2, AC011586.1, SIRAL2, HAGH, SNED1, ENSG00000279971, ATP11C, SRP9, MIR99AHG,
TEX15, JAK1, ENSG00000124224, ENSG00000258560, ISOC2, TNK1, DKC1, SCYL2, MANBAL, ENSG00000279346, NEURL2, ZNF488, GCAT, POMK, ENSG00000233711, AC083862.2, RABL3, RASAL2-AS1, DIDO1, ADM, ENSG00000281641, KCTD1, RPS4X, HLCS, AL034428.1,
SDR9C7, TDRD1, UQCC4, AL161716.1, MRPS21, RRM1, VANGL1, PLAC9P1, DUSP8, FAM234B, AC009522.1, UCK2, LDHBP1, WWP2, MGMT, ADI1, RPL17P29, CCL14, CFAP263, FAM110C, AC022784.6, LY86-AS1, SLC27A4, MYORG, NR4A3,
IL2, AC008686.1, CCDC120, TMPRSS11A, ZNF552, TUBA1B, AC092720.1, LRIF1, CIMAP1B, AC107294.1, AC009090.3, OLFML2A, ENSG00000283586, ENSG00000272896, ATP1A4, ORAI2, REXO2, PDE8A, SLMAP, ANAPC15, RFTN1P1, KLHL25, ATP2C1, CHST14, SETD2,
PERM1, RPL5P11, SUOX, ENSG00000228209, ENSG00000249776, NXPE1, ENSG00000218187, ENSG00000249055, BCL10, HACL1, AHRR, C18orf54, AC027277.2, NSFL1C, PNP, AL356019.1, SDF4, SDE2, HOMEZ, NRP1, ATP13A4, ENSG00000224856, GLRX3, OLA1, ENSG00000255309,
AF106564.1, FXYD3, TOM1L2, NENF, ENSG00000150076, CYP2J2, AL451069.2, ARHGDIG, CMAHP, SRGAP3, MTX1, RNU4-86P, TOP2B, ZNF341-AS1, ZNF485, TTC39A, ARPC1B, AC074194.1, ZBED11, CHKA, RIPOR3-AS1, ERBB4, TMEM212, AC010761.2, ADAMTS17,
PPIAP68, MAJIN, NOB1, LOC105376292, PDS5A, CEP55, RGS20, CAPN8, ENSG00000257137, PPP2R5C, AC004801.3, MKI67, BCAS2, ENSG00000238153, PCGF6, SLC24A4, PLPPR2, GRIN3A, CLMAT3, NADK2, MFSD1, RRP36, MIB2, ENSG00000282278, ENSG00000248807,
CPD, GPR153, ENSG00000282774, CYP3A5, IL4R, OVOL1, WDFY1, ENSG00000275163, SHISA4, AGXT, STING1, NEBL, BCO1, RXFP4, NCLN, KCNMA1, LOC100533667, SMYD4, PRKCZ, AL391335.1, MINDY2, SMUG1, MIR6830, YAP1, HJV,
ANKRD10, AL049648.1, ABHD14A, LOC124904880, CHURC1-FNTB, PLA2G4C-AS1, BLNK, ZMYM3, CDH3, AC015802.5, ELL, GMPS, SCARNA17, MLLT10, ENSG00000214264, SH3YL1, HYOU1, LOC101927344, LINC00951, NT5C, SETD3, KRT223P, POLR2J4, ENSG00000254042, AP002360.2,
ENSG00000253264, RBBP8, ABCF1, SLC20A1, FHIP2A, AL139384.2, ENSG00000267314, LY6G5C, TYW3, EGFR, YEATS2, CCN3, ATP6V1G1P2, EIF3H, ENSG00000283485, LINC02410, FAM110A, RAB7B, MIR1284, PDPR2P, ZNF37BP, EDN2, CCNQ, LINC01944, CPLX4,
AL365181.4, EPG5, AC008250.1, PIGO, ITPA, LINC02614, CKAP2, AC005740.4, GBP1, RMP24, TRAIP, SLCO5A1-AS1, AKAP10, PROM2, PARP11, FOXD3-AS1, PHKG2, KRABD1-AS1, ENSG00000274468, SNORD73B, SLC8B1, ENSG00000279799, AL136987.1, GIT1, AC016526.4,
SLC12A9-AS1, ENSG00000182057, ENSG00000108516, ENSG00000171570, EEF1G, TSNAX, ZFP28-DT, NPRL3, AGK-DT, DPM3, AFF3, C1orf185, DCPS, MAPK7, ENSG00000261553, PTS, MPHOSPH9, STPG1, HSPBAP1P1, AL355870.1, VAC14, CAMK2B, AP000894.4, ENSG00000247373, CYP2E1,
RPS3, TMEM254, UBE2L6, ETF1, ENSG00000273004, AC007405.3, PHACTR3, LOC101929104, MAD1L1, MIR887, ZNF444, PEBP4, ENSG00000276884, RPL7AP10, TBXAS1, SLC43A1, TRIL, CDAN1, SCAI, ENSG00000159216, ENSG00000265168, TNFRSF9, ZNF875, NUP43, BRD3OS,
CNOT2, DNAH5, PLIN1, SARS2, PCSK7, ZNF146, ARFGAP3, RN7SL127P, PDE5A, ENSG00000279609, PRPF40B, ERGIC2, SMAD1-AS1, TEC, CRTC2, LINC00513, ODAD3, ACMSD, ENSG00000268750, ENSG00000260031, CISTR, ATP6V0C, PARVG, ZNF750, MSH6,
LCA5L, SHMT1, SPPL3, KEAP1, LAMA3, AL138760.1, TFF3, ZMAT2, SLC25A27, SECTM1, COPG2, BABAM2, PERP, PTPN14, LINC02908, DMGDH, SCGB1D2, UCHL5, ENSG00000276490, CATSPERB, HSD17B12, AC016586.1, ENSG00000224666, WDR4, ENSG00000139323,
SRP72, PRKAG2, ENSG00000273541, RRN3, PCMT1, MPP4, KHDRBS2-OT1, ZNF316, CAPN1-AS1, HNRNPU, TKT, ENSG00000243225, DUSP19, PPP6R2, LPP-AS2, LINC00563, OR4K5, ADARB2, MTND2P11, RNU6-40P, SRM, ITM2B, PRPF8, ALOXE3, RNA5SP488,
MIR101-2, ADAM9, MMP13, KLK10, TXNL4B, RCAN3, AC104794.3, INSIG1, NR1D1, NFIB, ENSG00000279959, TSPEAR-AS1, RPL21P125, QRICH1, SLC38A6, LGALS8, AL121985.1, LINC03121, TENT4B, ENSG00000239944, LRRC37B, CXXC5, AL162274.1, SYNGR4, SGPP1,
PGLS-DT, ASAH1, SCG5, LMAN1, EIF5, ALG9, AC084871.1, AL445490.1, COL28A1, RNA5SP168, TRIM3, SPATA9, USP33, TRAPPC2L, BCAS3, AC011352.1, IKBKG, GRAMD1A, AC087392.5, LRRC14B, PARPBP, SNORD32A, AL021578.1, WEE2P1, AL162595.2,
RPS6KC1, GRB14, GRK6, TXNDC11, FOXD2, AC004870.4, LOC105379100, ENSG00000223741, FEM1C, LNX1-AS2, ENSG00000282907, ENSG00000125695, WDR26, AC008738.6, CEP112, LCE1E, ENSG00000227036, RN7SL382P, SNORA13, MPPE1, SPATA7, BCRP8, MIR5093, TTC8, TECPR1,
MMP26, DBNDD2, ZNF442, NHS, AL138963.4, PARP16, WASHC3, FAM170B-AS1, ZNF284, IBA57, AL139412.1, CYCS, RN7SL525P, TMEM33, PITPNC1, PAPLN, AL356488.2, RNU6-570P, MYO1C, GON4L, GRWD1, CACNA2D4, RNF169, GDF15, TTLL6,
LINC02841, CFAP70, SOCS3, SLA, GEMIN4, ELOVL1, LRRC74B, ATP6V0A1, SWI5, SDSL, ENSG00000280603, AC020656.2, BORCS7, LDLR, CCDC85C, TMEM161B-DT, LINC00652, ENSG00000283269, SLC39A10, AP005131.6, FRA10AC1, ARAF, DNMT1, EFNA1, VAT1L,
LYNX1, RELCH, SLC13A1, MIA2, ENSG00000262678, METTL16, UBXN7, ENSG00000269749, CACFD1, AC099518.6, ZNF25-DT, NCAPD3, ENSG00000219273, RPS17P6, NT5DC2, ZBED8, AC068057.1, MED14, LYPLAL1-DT, AP1S1, CAT, TECPR2, SMARCD2, LINC02205, CPNE4,
TMCC2, MIR1289-2, BBX, KLHL36, PGGHG, ZKSCAN4, AC090970.2, AGPAT2, DBF4, TBC1D2B, SCO1, MGAT1, MPZL3, ENSG00000255239, DPCD, ENSG00000273340, GTSE1-DT, RDX, AL139142.1, ZCCHC14, MAP2K5, COMMD3-BMI1, MARCHF7, LNC-LBCS, MAST3,
DNALI1, TSPAN6, CA8, LOC124902888, IKBKE, AC112907.1, NUFIP1, ENSG00000266501, SIAH1, CHMP3-AS1, ZEB2, SEMA4F, CCDC25, AC211476.2, ANKIB1, RNU6-563P, UBE2D3, CXXC4-AS1, SNHG32, PLK2, CHID1, GPR107, FANCF, CBFB, RPL13,
MYO1B, ICMT, ENSG00000149557, GLO1, DDX54, MRM1, SNAP23, LYSMD2, CCDC186, ISLR2, ARMC3, ENSG00000232696, MATK, ENSG00000259078, MIR4661, ACTR10, SPECC1P2, GH2, PGS1, UGT1A12P, CD6, ENSG00000260420, LOC101928924, ABHD17A, NMD3,
TCF3, AC010542.2, MAP3K4-AS1, TACC1, HOXA3, B3GALT4, ZBED5, LINC01387, KLC2, MKNK2, TRAJ30, ENSG00000259827, CLK2, NDUFB2P1, HTR3B, SPATA1, S100A8, RNU4ATAC14P, TUBA1C, SMG1, CCT8, MERTK, SVIP, FAM91A1, KAT2A,
AL031666.3, SACK1E, SLC25A1P5, ENSG00000270954, RPL7P30, MBNL1, MKRN1, VMA12, PRRC2A, RNU6-748P, AC007656.2, CX3CR1, AC093152.1, GPRACR, CCDC24, ENSG00000279753, SAC3D1, PRSS36, RAB31, ENSG00000230165, SEZ6, ROBO4, PRMT2, CDCA3, P4HB,
JARID2-AS1, ENSG00000261002, AL031429.2, PPP1R8, CDNF, ENSG00000259315, ENSG00000253290, ENSG00000259121, LLGL1, ENSG00000119812, PCSK9, ANKRD26, NEK10, STARD4, PTPRH, DLX3, LMTK2, RPL23AP11, YBX3, ACTL10, ARMC9, HSPA1B, CYP3A7, TTTY14, LOC124903931,
AL133304.2, TRIM46, SERPINB6, BNC2, ABTB3, AC100793.2, ENSG00000258271, ATL3, MFAP1, TRAPPC9, SLC27A1, DCTN1-AS1, LINC00839, TTR, PCGF5, AF287957.1, ZNF433-AS1, TRBV8-1, ANKS1A, CIRBP-AS1, KCTD18, TM9SF2, FASTKD2, NDUFC1, LINC01013,
CDC34, USP21, ZNF250, OS9, THADA, HES2, PHF8, ENSG00000272694, KRT7-AS, ENSG00000261215, ENSG00000254275, POLR1F, ENSG00000233255, CRYBG2, CCNB3, RCHY1, TBC1D5, ASIC1, HOXB-AS1, KRT18P57, NOD1, ENSG00000214559, IL15RA, EIF2B2, ENSG00000273734,
TSPAN4, TTC33, CSK, ELP6, INTS4, MARK1, RANBP2, ENSG00000257252, AC027279.1, ENSG00000249216, LOC100288416, DDX19B, MGAT5, C1orf220, ENSG00000261047, MAF1, AL360012.1, IFIT5, LRRC36, PPHLN1, ENSG00000217746, AKR1A1, SYVN1, RNU1-115P, HDGF,
CTB-30L5.1, PHTF1, APBB3, LEMD2, KIF6, AL357033.1, INPP5K, MIR629, SMAD3-AS1, HSPG2, SEMA4A, RALBP1, ENSG00000249985, CYP1B1-AS1, EXOC6, C16orf95-DT, YAF2, BOD1L1, AC012501.2, GLB1L2, POLB, SNORA48, AC099066.1, AC055811.1, RPA2,
ENSG00000249238, JAG1, NUMBL, LOC100507250, MIR548AL, AL590867.1, AC107241.1, BMF, COXFA4L2, EMX2, PRDM2, GRPEL1, KAT8, UQCC1, GMCL1, HSD17B8, RPL21P33, MIR6816, AC032019.1, AL121944.1, HERC5, RNA5SP237, AC012184.1, ENSG00000274755, CDK5RAP1,
MIR223HG, PARP10, GPRC5C, SAMD14, CCDC92, CFAP90, MCU, TMEM40, UBA52, ACAP3, PLCB4, NPEPPS, CROCCP3, SOCS2-AS1, WIZ, SFN, NFYB, KRT23, PAM, EPPK1, LOC105376805, TBX19, ENSG00000280010, RARG, IFT22,
STARD13-AS, ENSG00000278986, TNFRSF11B, ENSG00000257271, BBS2, AC005722.4, GNRH1, MYADM, MCMDC2, A2M, LOC124900481, LAT2, ENSG00000268797, USP18, PLEKHA3, AC010768.2, ENSG00000231409, RPL10AP6, CYP19A1, ENSG00000259405, ENSG00000230434, NEURL3, EAPP, PDE2A, SUCLG1,
SF3B2, DENND11, ALPK1, MIR4642, ENSG00000260159, GRINA, BABAM1, GK5, AC005520.5, ENSG00000225689, CYP4F12, PRELP, CDS1, LRGUK, MED15, LINC02343, ENSG00000260413, MCM5, ENSG00000251437, ENSG00000250968, COLCA1, GDF5, ECSIT, ABCG1, LIMS1-AS1,
MCM3, DNAJC19, CFAP20DC, SDC4, AC011990.1, FGFR2, ENSG00000253822, PTPN21, FAT3, DAPK1, RN7SKP175, AK8, DDX56, ENSG00000238246, AL357518.1, TMEM129, ADAM10, ARHGAP21, SUSD6, AL355482.1, INPP5J, SASH1, AP006259.1, RNU6-392P, KRTDAP,
SFTA2, MIR4742, ENSG00000253889, C10orf95-AS1, LIMS2, TMEM196, AC010267.1, ANKFY1, IGF1, MFSD8, PKP4-AS1, LINC01241, MIR3170, ENSG00000227203, ENSG00000255864, ANKRD6, BIRC3, SNRNP40, ENSG00000225416, ENSG00000230022, SH2B2, ENSG00000253852, ATG16L1, SPAG7, SPAG8,
DSCC1, MIR1294, AGO3, YTHDC1, PLAUR, VPS13C, RPL17P36, TMEM259, SNORA71E, ENSG00000227722, ENSG00000236474, AC106892.1, TOB1, ENSG00000198948, MROH6, ENSG00000260404, ATP1A1-AS1, ZNF585B, GATAD2A, POT1, AGTRAP, RNU2-8P, NAGLU, R3HDM4, AL023881.1,
EYA2, LRP6, OXTR, ENSG00000255327, ADAM2, ILF2, AP3M2, RIMKLA, CCDC198, TRAM2-AS1, IFI27, APPBP2, AC139100.1, TREML1, SLC52A3, AC009303.3, CYRIB, RPL7AP35, STK17A, LINC01697, AC129510.1, ENSG00000280987, GATM, SLC22A17, EFTUD2,
UQCRQ, TMEM67, FBXO41, TTK, GPT2, CEP120, SSX2IP, ENSG00000253677, MAPK8IP1, GABRA6, ANGPTL1, PTCD3, ENSG00000205622, DDO, LINS1, TTC21A, KLK3, PBX4, SLC60A1, MSL2, LGALS3BP, UTP6, HSPBP1, CYP4V2, REG4,
MSX2, LOC124904553, AC120042.1, RN7SKP134, FAM174A, AL354919.1, AC125494.1, PET117, TARBP1, RPP21, CFAP418-AS1, RPL41P2, SNX22, LINC03012, TSEN15, GMEB1, AC132825.3, NIBAN2, ADGRA2, LINC00469, CDH24, RNA5SP21, ZNF35, SV2A, RNU6-509P,
NNMT, IRX5, KBTBD7, P2RY14, SKA1, TRNT1, AL138999.1, MGAT4B, ENSG00000205464, MYO5B, EGFL7, APBA3, ENSG00000251635, ZFP82, NR6A1, FASTKD4, MIR4799, ENSG00000260851, MRPL41, LINC01011, IFITM3, GCA, TMEM91, KRTAP10-7, NXPH4,
TMEM164, PGD, ENSG00000257558, MIR3680-1, AC243965.2, B4GALNT3, TATDN3, IFIH1, ENSG00000250244, ENSG00000254313, TSPYL1, ENSG00000248528, RNU6-193P, COG5, RN7SKP89, AMPD2, PDLIM2, LOC124900267, MIR589, MIR5694, ENSG00000233838, ENSG00000279698, MIR6854, ASB1, PTPRM,
MEGF6, RIT1, LINC00467, JAZF1, TPGS1, PSTPIP2, ST8SIA3, PLSCR1, ENSG00000259450, GNAI3, FNTA, ENSG00000226212, FADD, SCAND3, KNL1, FARP1, ALDOA, MAPT, RPL21P105, HELB, ZNF512B, MCOLN1, HECTD2, HSPA8P3, CASC18,
MED18, SAMD11, MIR5696, ROR1-AS1, IFI44L, MYOF, FAR2-AS1, BMPR1B, IQGAP2, RPL7P7, DMTN, USF2, AC008906.2, FAM76A, TAF9, GPHA2, AP000781.1, ENSG00000279677, FKBP7, C1QTNF1, C21orf91, ENSG00000270562, ARL10, AUNIP, HMGA1,
CTNNA1, CRADD, SHFL, LRFN5, RTP5, MRPS6, MANF, LOC101927259, DNAJB5, MDH1B, PRKRIP1, NOAZFP, ENSG00000230124, CIB3, MMP20-AS1, GRB10, TMEM135, LOC102724551, AC016999.1, FER1L4, CREBBP, SCAMP4, AC087239.1, PRKAR2B, TPRKB,
AC010273.3, AC018809.1, POGZ, TRPM4, ENSG00000259641, ENSG00000175170, AWAT2, GSG1, DENND6B, TBC1D1, NPLOC4, KCND3-IT1, EEFSEC, TOX4, RAB27A, ENSG00000227028, CASC3, LOC105374971, LARP4B, ENSG00000230157, CAMLG, LOC646804, RPS10-NUDT3, ENSG00000272104, RPL23AP92,
NSUN4, RPL27A, PLEKHO2, C6, ARHGAP40, KANK3, CXCL11, HERC3, RASSF9, ZNF385B, CDK2AP1, PROM1, CBX7, MOB4, NPHP1, KLHDC10, RNF7, MCCC1, RANGRF, ARID1A, IMPACT, KCNC3, PNKD, A1CF, SNX8,
RRAS, LINC00242, RNU6-288P, LINC00316, ENSG00000259910, ANKRD50, ARPC5, MIR3921, RNA5SP429, BIRC6, RNA5SP156, SLC67A1, AMN1-AS1, CD86, AL355075.4, ADGRG6, COQ7, ALS2, BRIP1, ZNF181, GNPTAB, ZNF845, ACSL1, AC092674.1, TYK2,
LOC646870, LPXN, MAP2K2, ZFYVE27, CPED1, ARRDC4, ELN, ZNF684, LOC102723413, TRBV7-9, UBA1, CLEC2A, SNORA37, EFR3A, POLD3, ENSG00000276678, PLAAT4, PROK1, JDP2, IL23A, ABCG4, ZDHHC17, EDN3, RN7SL705P, C8orf44,
ENSG00000254308, GXYLT2, LPGAT1-AS1, NTSR2, HS3ST3A1, ENSG00000260274, AC005383.1, AFDN, ENSG00000275634, AC073115.1, ABCD4, TMED3, ADORA2B, VMO1, CD59, ITGA8, DDIAS, SYBU, CFHR5, ENSG00000226942, LNX1, UBR5, STAP1, ENSG00000257649, AC127496.4,
ENSG00000265815, ADAMTS6, KIAA1191P1, ZNF426, RPS24, RPL17P3, MMP2, HAUS1, TFAP2C, GIGYF2, ARHGAP15, ERAP1, CHML, SEPTIN9, XRCC1, ENSG00000267348, NAP1L2, ENSG00000229559, SPTY2D1, CCDC171, FOSL2-AS1, ENSG00000253512, GAPVD1, SNORA61, CCNE2,
FANCE, AC090409.1, SIL1, PLCZ1, AC006449.6, ENSG00000248222, SNORA68, ENSG00000263620, ENSG00000227195, SH3GL1, ANKRD13D, ACO1, DCTN2, USP22, WWTR1, MAP1B, PHAX, KCNH2, MBOAT7, ENSG00000249846, FANCD2OS, TSPAN13, ISL2, WDFY2, HNRNPR,
CDH1, HSPB8, ENSG00000241362, RPL35AP6, TCF7L1, TMEM234, ST6GALNAC6, TALDO1, ASIC3, LINC02356, ENSG00000257953, TACO1, DCBLD1, FAM149A, KCNK1, ZNF321P, PCF11, RREB1, AP001453.1, AC022966.1, TEDC1, ZNF776, SLC16A9, NAXD, IL17RD,
AC015917.2, LOC101927557, ZNF721, GALE, FKBP11, ENSG00000283179, LBR, LEMD1, NDUFB10, LEKR1, CNEP1R1, ENSG00000214900, GTF2F1, SH2D6, SLC25A26, AC096920.1, UCA1, MAN1C1, TRIM7, MIR222, ELF5, IL17C, ZNF692, ENSG00000232608, ZNF213-AS1,
VCAM1, GDF9, PPARA, ENSG00000220076, ATOSB, SMAD2, SNORD14E, AC008703.1, AC233728.1, CCDC28B, PDIA6, ZNF169, STAMBP, AP006545.2, DHX9, AC009656.1, LINC00486, RNU6-730P, AC106820.4, ENSG00000267653, ZZEF1, CEP128, PPFIA3, AC015813.1, CCDC7,
SNX25, ENSG00000260007, LNCMB1, RGS3, REX1BD, HMGN3-AS1, AC037487.1, OSBPL10, SUV39H2, ACACB, PLEKHA2, ENSG00000253808, ENSG00000232963, GOLGA8B, NUP54, MMADHC-DT, SLC6A4, RALGAPA1, AC134312.6, PAQR8, ENSG00000213189, SINHCAF, MAF, FLYWCH2, ENSG00000271332,
LOC112268475, RNU6-621P, WSB1, LINC00898, ENSG00000274915, MYOM1, RHOV, PTP4A3, SCAF1, MMP10, DEF6, MATR3, PRRT2, ARLNC1, AL133260.2, COLGALT1, LOC124903567, COX20, TNFAIP3, RPL27, BRINP2, AC026464.2, ATP5MF, AC126773.6, CLDN10,
ENSG00000228933, RNU6-122P, NR4A2, GPT, EEF2, AC124276.1, ENSG00000151611, CADM1, LINC01327, FAM219B, FHIT, GAS7, SLC39A4, ENSG00000227482, RUNX1T1, AL008733.1, LRIG1, MDS2, CLNS1A, METTL14-DT, ENSG00000253330, ENSG00000215464, VPS50, LSM3, CAMKK2,
NAPSB, DCTN3, AC048344.4, PAFAH1B2, STAT3, MTSS1, PIP5KL1, AC123595.2, SNORD35B, RBBP7, ENSG00000257379, CDK4, TRADD, AAR2, EXTL3, ACER3, MON2, PTRH1, MRPS15, ENSG00000280304, RBBP6, PWWP3A, GTF2H4, ZNF382, TOMM34,
PSPC1, LAMA5, SNORD34, AC106791.2, VBP1, CFAP68, SLC25A35, LRPAP1, MIR194-1, LINC00632, ENSG00000212541, SEPTIN1, UBA7, C2orf72, EXOSC7, NARF, WDFY3, C6orf89, ENSG00000254957, ENSG00000248275, AC078962.1, CADPS2, VGLL3, ENSG00000233129, FBXO9,
PNN, ATP5MF-PTCD1, CHMP4B, TRGV11, RAD52, DNAJC17, DUSP1, ENSG00000260213, SNX4, ENSG00000258503, AL121820.2, MIR4446, ENSG00000253320, MIR5787, ZGRF1, NFATC2IP, RPL21P42, ZNF772, HECTD4, ENSG00000248227, PARD3B, EIF2AK2, CCDC86P2, PDLIM5, FBXL4,
VPS37B, TOMM70, UGGT2, SPNS3, MIR4727, AC100791.1, TEX56P, ENSG00000228238, AGTPBP1, PDHA1, PLA2G4B, PIK3CDP1, UTP25, IFRD1, LINC01802, ANKRD44, C1orf35, ENSG00000270896, ILF3, ENSG00000251234, DEFA4, ENSG00000253227, RPS13P4, AC023442.2, PDXDC1,
KGD4, AC068295.1, ENSG00000279086, GSTA4, DOP1A, RNU7-59P, LOC124900891, LINC00933, EID2, AC084809.1, TRIP10, MFF, RNU6ATAC38P, ADAMTSL5, CENPS, CDK3, GMIP, ENSG00000250644, ENSG00000273512, ERBB2, RASA2-IT1, CIP2A, HMGCR, ITIH4, DUSP28,
ENSG00000272407, ENSG00000275908, SLC7A5, PGM2L1, PPARD, COG3, ENSG00000250346, CBFA2T2, NFRKB, RNU6-1181P, RNU6-775P, RER1, LOC124904671, LOC283299, NAGPA-AS1, PMF1-BGLAP, EOGT, ENSG00000257767, ENSG00000258743, MIR4505, RRAGC-DT, IGHV3-48, GIT2, LINC01559, ADGRL4,
HNRNPUL2, PDZD9, RPL4P1, MIR6811, ENTPD6, SYNJ2BP-COX16, ENSG00000249950, MAD2L2, PHF1, GCG, RNU6-992P, ENSG00000279262, NAIF1, BTBD2, ENSG00000229609, ATP6V1G1P5, CAMKMT, PSD3, MIR570, ZNF263, ENSG00000274985, LMNTD2, H3-3A, AC007327.2, EYS,
AL050403.2, TRAV17, RPL28, BEND5, PMS2, AL513321.2, ENSG00000230710, PYCR3, DENND5B, SLCO3A1, SNORD110, TLE2, CYTH1, CASD1, ARIH1, ENSG00000277319, TRDN-AS1, EPB41L4A, AC009686.1, DUSP16, AP2A2, AC015468.3, CBLL1-AS1, AC118658.1, LINC02958,
PTPRZ1, VWA1, PACRGL, IQCN, NCBP2L, RNU6-1274P, ENSG00000237166, NR3C1, CYP51A1, PPP1R16A, AACS, TRGJ2, TMPRSS11B, RPRD2, ENSG00000182109, ABCA7, SAMD4A, SNX12, RPL31, ENSG00000249245, GLMN, ENSG00000233367, PRKACB, RTN1, ENSG00000228146,
TEFM, ZNF580, PRPSAP1, ENSG00000278683, HMBOX1, ASXL2, Z95114.4, AFG1L, LINC01926, LGMN, DICER1, DYRK3-AS1, CHMP6, SENP6, KMT2E, PDHB, PITRM1-AS1, PPP1CC, TUT4, STK3, PPP4R4, TRIDDENT, DCP1B, EPS8L2, ALG13,
MRPL22, PEDS1, ENSG00000255121, RCC1, XPR1, ZNF345, ZNF296, MCRIP2, ENSG00000279218, GRB2, LINC00261, CDK9, FOXJ3, ZNF20, SLC26A2, GATA6-AS1, ZG16B, C6orf47, ENSG00000261197, ENSG00000262772, SMC4, RPL36AP21, SLC5A1, KRT18P12, LINC03133,
AC116025.2, PANK3, ENSG00000256987, CDCA7L, ENSG00000275527, ATN1, SLC35F2, SLC25A5, SSR4P1, VPS35L, ENSG00000233851, MIR578, ARL8A, 5S_rRNA, LINC01031, MYBPC2, MIR219A1, LOC105375233, GGT7, ZFP90, GK, ENSG00000257725, SCARNA20, HEPACAM2, DNAJA3,
MED7, AC025257.1, ETV1, SMPDL3B, ENSG00000225938, OPN3, RPL37A, KCNJ11, PPP1R3E, R3HCC1, ENSG00000241143, GPR137C, PARK7, DDHD1, LINC01411, RN7SL435P, SPTB, CLK4, MTURN, DCAF15, NF1, AP3B2, DNAJC24, UBE3D, ENSG00000250740,
TBR1, ENSG00000235020, KLHL2, LOC124904580, PARP1, ENSG00000244036, BNIP2, ANP32A, RBMY2MP, ENSG00000249293, DNAJB13, SNAPIN, ENSG00000217557, RNU5E-6P, B4GALT2, TNPO3, ALG14, SNX24, FAM20B, SOCS5, CD46, AC084782.1, NIPSNAP2, AL133215.1, CCDC192,
TTC17, AC018653.3, PRSS23, PIGQ, DGAT2L7P, MT-TE, TNNT1, FP325332.1, KANSL1-AS1, KNSTRN, NEK1, CTBP1-AS, GALNT7, TRIM62, PMS1, ENSG00000250546, ASCC2, SDHB, RALGPS2, NGFR, LINC00536, TLE5, PITPNM2, C8B, ENSG00000266844,
TXNL1, NDUFB2, VCF1, WDR82, FEZF1-AS1, CTSL, CFAP95-DT, ARHGEF10, KRT6C, GABARAP, RNU6-1289P, FOSB, LY6S-AS1, AL512506.1, MSC-AS1, SRRM1, SPIC, CAP2, ENSG00000283403, FBXO21, CINP, ZNRF3-AS1, NFATC2, MAP4K1, ZBTB11,
SAMM50P1, AC007491.1, ZNF844, AMD1, C8orf48, RNU6-450P, XAB2, MMP27, CYCSP52, AL161938.1, LINC01745, MVK, SUMF2, BAZ1A, REST, LINC00852, VAMP8, RPS5, PDE3A, MIR4677, SAMTOR, AC090503.2, OTUD1, AF127936.1, ENSG00000227671,
ENSG00000259053, MAP3K2-DT, ENAH, GBX2-AS1, TRAV18, CDC16, EEF1A1P45, PAPSS1, ZBTB16, ENSG00000233058, AC010333.3, KLF4, ENSG00000258915, IL1R2, CCNI, CATSPERE, BPNT1, ZNF702P, ENSG00000236352, SV2C, ENSG00000256155, LRRC30, LSM5, AC063948.1, ALKBH8,
CDCA4P3, PIP4K2A, SEC14L2, MIR5707, WAC, RPA3, AKAP8L, UBE2Q2P1, AC023043.4, ENSG00000177337, ACSL3, STX8, ZNF678, PHB2, GNRHR2, ENSG00000257155, AXIN2, CRB3, OAZ3, AC076968.1, ADH4, FARSB, UBAC2, DYNC2I2, ENSG00000270607,
NSMCE2, ENSG00000217643, ELMOD2, PSMD3, MIR3163, OGFR-AS1, ALKBH6, DGKH, SUGCT-AS1, RNU6-89P, AC007950.2, LINC01929, ZNF267, LOC100507053, VWDE, EFEMP2, EXOC6B, APH1A, TMEM98, ENSG00000220585, ENSG00000238150, TBC1D22A, RNA5SP40, PRDM11, SAXO6,
DHTKD1, AC005899.8, PSMG4, AC020978.3, ENSG00000264538, ENSG00000223910, NEK4, RRP7A, LINC01584, ENSG00000221514, NARS1, LOC124904242, ZNF24, PPP2R2C, AL731577.1, AL590378.1, RNU6-605P, AL157813.1, ZNF239, LINC01972, TACR1-AS1, ATXN7L2, CMPK1P2, AC026336.3, RAB3IP,
LHFPL6, LINC02777, ENSG00000246283, SMYD3, CACNA2D3, LMO4, BCR, DCTD, SLC2A12, MACROD2, AC002398.1, CNNM3, TBC1D25, ENSG00000234177, MAP2K6, AL096803.4, CCM2L, SLC2A1, ENSG00000271040, AC241644.3, SEC62, ARB2A, MIR600HG, LPP, MIR4449
